common variable immunodeficiency
Drosophila melanogaster, Alliance of Genome Resources disease annotations

An agammaglobulinemia that is characterized by low Ig levels with phenotypically normal B cells that can proliferate but do not develop into Ig-producing cells and that results in insufficient production of antibodies needed to respond to exposure of pathogens.

Identifier: DOID:12177
Synonyms: acquired agammaglobulinemia; acquired hypogammaglobulinemia; common variable agammaglobulinemia; common variable hypogammaglobulinemia; common variable immune deficiency; common variable immunodeficiencies
Parent terms: is a agammaglobulinemia
Child terms with annotated genes: common variable immunodeficiency 6 (1); common variable immunodeficiency 7 (1); common variable immunodeficiency 8 (1); common variable immunodeficiency 10 (1); common variable immunodeficiency 12 (1); common variable immunodeficiency 14 (1); autoimmune lymphoproliferative syndrome type 3 (1)
Evidence codes: IEA electronic annotation

Associated genes (2):
- Rel (Relish): implicated via orthology, IEA based on Nfkb2 (Mmu)
- Sec61alpha (Sec61 alpha subunit): implicated via orthology, IEA based on SEC61A1 (Hsa)

Further genes annotated to more specific terms (5):
rg, Pkcdelta, Tsp96F, Hasp, Pits
